Organism: Caenorhabditis elegans
Source: WormEnrichr library GO Biological Process AutoRIF
Set type: genes linked to the term through PubMed papers that mention both

Genes (34):
ash-2, ceh-22, daf-16, dot-1.1, dpy-7, elt-2, epg-2, galt-1, hpl-2, hrde-1, htz-1, lgg-1, lin-35, lpr-5, lys-4, mes-2, mes-3, mes-4, mes-6, morc-1, mys-1, mys-2, rrp-8, sepa-1, set-1,
set-16, set-18, set-2, set-25, set-4, utx-1, wago-1, wdr-5.1, zfp-1

Gene list: RNA methylation (GO:0001510)
